NCI-H1876
Homo sapiens, Harmonizome dataset Sanger Dependency Map Cancer Cell Line Proteomics

cell line derived from Small Cell Lung Carcinoma Metastasis (Cell Model Passports, SIDM00766)

Link: https://cellmodelpassports.sanger.ac.uk/passports/SIDM00766
Set type: cell line
Association: gene-cell line associations by differential expression of genes across cell lines
Measurement: protein expression by mass spectrometry

Higher abundance (100):
- ISY1 (ISY1 spliceosome associated protein)
- SMC1A (structural maintenance of chromosomes 1A)
- CKAP2 (cytoskeleton associated protein 2)
- UBQLN2 (ubiquilin 2)
- ZNF428 (zinc finger protein 428)
- HDGF (heparin binding growth factor)
- SNRPA (small nuclear ribonucleoprotein polypeptide A)
- U2AF2 (U2 small nuclear RNA auxiliary factor 2)
- NFYB (nuclear transcription factor Y subunit beta)
- HEBP2 (heme binding protein 2)
- REPS1 (RALBP1 associated Eps domain containing 1)
- USF1 (upstream transcription factor 1)
- WDR70 (WD repeat domain 70)
- NECAB2 (N-terminal EF-hand calcium binding protein 2)
- POGZ (pogo transposable element derived with ZNF domain)
- CDON (cell adhesion associated, oncogene regulated)
- MORF4L2 (mortality factor 4 like 2)
- PDCL (phosducin like)
- CAAP1 (caspase activity and apoptosis inhibitor 1)
- ENTPD2 (ectonucleoside triphosphate diphosphohydrolase 2)
- CHAMP1 (chromosome alignment maintaining phosphoprotein 1)
- SREK1 (splicing regulatory glutamic acid and lysine rich protein 1)
- DIABLO (diablo IAP-binding mitochondrial protein)
- PEX19 (peroxisomal biogenesis factor 19)
- TAGLN3 (transgelin 3)
- SNRPD2 (small nuclear ribonucleoprotein D2 polypeptide)
- NONO (non-POU domain containing octamer binding)
- CHMP5 (charged multivesicular body protein 5)
- TOX3 (TOX high mobility group box family member 3)
- SNRPF (small nuclear ribonucleoprotein polypeptide F)
- ALYREF (Aly/REF export factor)
- RBM4 (RNA binding motif protein 4)
- ZC3H18 (zinc finger CCCH-type containing 18)
- HNRNPA0 (heterogeneous nuclear ribonucleoprotein A0)
- CPSF6 (cleavage and polyadenylation specific factor 6)
- ZNF692 (zinc finger protein 692)
- FUS (FUS DNA/RNA binding protein)
- ARGLU1 (arginine and glutamate rich 1)
- CSTF2 (cleavage stimulation factor subunit 2)
- RBM8A (RNA binding motif protein 8A)
- GABARAPL2 (GABA type A receptor associated protein like 2)
- UBE2S (ubiquitin conjugating enzyme E2 S)
- PHIP (PHIP subunit of CUL4-Ring ligase complex)
- NIPBL (NIPBL cohesin loading factor)
- PRCC (proline rich mitotic checkpoint control factor)
- RBM10 (RNA binding motif protein 10)
- WTAP (WT1 associated protein)
- CREB1 (cAMP responsive element binding protein 1)
- PSMG3 (proteasome assembly chaperone 3)
- SF3B4 (splicing factor 3b subunit 4)
- FUBP1 (far upstream element binding protein 1)
- ENO2 (enolase 2)
- ZNF101 (zinc finger protein 101)
- CHMP1B (charged multivesicular body protein 1B)
- RBBP7 (RB binding protein 7, chromatin remodeling factor)
- CBX3 (chromobox 3)
- UCP1 (uncoupling protein 1)
- HNRNPC (heterogeneous nuclear ribonucleoprotein C)
- SCAF8 (SR-related CTD associated factor 8)
- PSIP1 (PC4 and SRSF1 interacting protein 1)
- ENY2 (ENY2 transcription and export complex 2 subunit)
- PRPF4 (pre-mRNA splicing tri-snRNP complex factor PRPF4)
- C12orf57 (chromosome 12 open reading frame 57)
- SELENOS (selenoprotein S)
- TARDBP (TAR DNA binding protein)
- KHDRBS1 (KH RNA binding domain containing, signal transduction associated 1)
- HNRNPDL (heterogeneous nuclear ribonucleoprotein D like)
- BCLAF1 (BCL2 associated transcription factor 1)
- DNAJA1 (DnaJ heat shock protein family (Hsp40) member A1)
- HNRNPM (heterogeneous nuclear ribonucleoprotein M)
- SYF2 (SYF2 pre-mRNA splicing factor)
- ACAT2 (acetyl-CoA acetyltransferase 2)
- LSM8 (LSM8 homolog, U6 small nuclear RNA associated)
- SMARCC2 (SWI/SNF related BAF chromatin remodeling complex subunit C2)
- RPRD1A (regulation of nuclear pre-mRNA domain containing 1A)
- MPLKIP (M-phase specific PLK1 interacting protein)
- DPY30 (dpy-30 histone methyltransferase complex regulatory subunit)
- POLDIP3 (DNA polymerase delta interacting protein 3)
- BLTP2 (bridge-like lipid transfer protein family member 2)
- TUBB2B (tubulin beta 2B class IIb)
- CDC42BPA (CDC42 binding protein kinase alpha)
- MEX3A (mex-3 RNA binding family member A)
- PRPF3 (pre-mRNA processing factor 3)
- MAOA (monoamine oxidase A)
- DLG3 (discs large MAGUK scaffold protein 3)
- HNRNPK (heterogeneous nuclear ribonucleoprotein K)
- HMGB3 (high mobility group box 3)
- NFYC (nuclear transcription factor Y subunit gamma)
- RAD21 (RAD21 cohesin complex component)
- RPRD2 (regulation of nuclear pre-mRNA domain containing 2)
- SFPQ (splicing factor proline and glutamine rich)
- TMPO (thymopoietin)
- MBTD1 (mbt domain containing 1)
- CRIPT (CXXC repeat containing interactor of PDZ3 domain)
- PTBP2 (polypyrimidine tract binding protein 2)
- POU2F1 (POU class 2 homeobox 1)
- IK (IK cytokine)
- LOC101929615
- ARL2BP (ARF like GTPase 2 binding protein)
- MED4 (mediator complex subunit 4)

Lower abundance (100):
- RPL18 (ribosomal protein L18)
- MYO1C (myosin IC)
- GNB3 (G protein subunit beta 3)
- MAP2K1 (mitogen-activated protein kinase kinase 1)
- DHODH (dihydroorotate dehydrogenase (quinone))
- CAST (calpastatin)
- TYMS (thymidylate synthetase)
- RHOC (ras homolog family member C)
- NDUFA10 (NADH:ubiquinone oxidoreductase subunit A10)
- SIL1 (SIL1 nucleotide exchange factor)
- PTCD1 (pentatricopeptide repeat domain 1)
- NEUROD1 (neuronal differentiation 1)
- GTPBP3 (GTP binding protein 3, mitochondrial)
- PI4KA (phosphatidylinositol 4-kinase alpha)
- IKBKG (inhibitor of nuclear factor kappa B kinase regulatory subunit gamma)
- TIMM10 (translocase of inner mitochondrial membrane 10)
- TAOK2 (TAO kinase 2)
- TRAP1 (TNF receptor associated protein 1)
- FREM3 (FRAS1 related extracellular matrix 3)
- EIF2B2 (eukaryotic translation initiation factor 2B subunit beta)
- ECHDC1 (ethylmalonyl-CoA decarboxylase 1)
- TFB2M (transcription factor B2, mitochondrial)
- LOC105371242
- SIDT1 (SID1 transmembrane family member 1)
- HADHB (hydroxyacyl-CoA dehydrogenase trifunctional multienzyme complex subunit beta)
- MAP3K20 (mitogen-activated protein kinase kinase kinase 20)
- HSPB1 (heat shock protein family B (small) member 1)
- RPP38 (ribonuclease P/MRP subunit p38)
- ISYNA1 (inositol-3-phosphate synthase 1)
- MRPS18A (mitochondrial ribosomal protein S18A)
- MECR (mitochondrial trans-2-enoyl-CoA reductase)
- SLC25A1 (solute carrier family 25 member 1)
- SPTA1 (spectrin alpha, erythrocytic 1)
- FAM91A1 (family with sequence similarity 91 member A1)
- C15orf62 (chromosome 15 open reading frame 62)
- EEF1E1 (eukaryotic translation elongation factor 1 epsilon 1)
- SLC25A12 (solute carrier family 25 member 12)
- UTP15 (UTP15 small subunit processome component)
- SPATS2L (spermatogenesis associated serine rich 2 like)
- RPL36AL (ribosomal protein L36a like)
- DZIP3 (DAZ interacting zinc finger protein 3)
- HADHA (hydroxyacyl-CoA dehydrogenase trifunctional multienzyme complex subunit alpha)
- MTND2P3 (MT-ND2 pseudogene 3)
- EPB41L1 (erythrocyte membrane protein band 4.1 like 1)
- PREB (prolactin regulatory element binding)
- CETN3 (centrin 3)
- LAMB1 (laminin subunit beta 1)
- XPO7 (exportin 7)
- TTC27 (tetratricopeptide repeat domain 27)
- GNG12 (G protein subunit gamma 12)
- TSR1 (TSR1 ribosome maturation factor)
- TNPO3 (transportin 3)
- PRUNE2 (prune homolog 2 with BCH domain)
- EHD1 (EH domain containing 1)
- RNGTT (RNA guanylyltransferase and 5'-phosphatase)
- TBXAS1 (thromboxane A synthase 1)
- OXA1L (OXA1L mitochondrial inner membrane insertase)
- IER3IP1 (immediate early response 3 interacting protein 1)
- MYO9B (myosin IXB)
- CLCN7 (Cl-/H+ antiporter 7)
- WDR36 (WD repeat domain 36)
- DERL1 (derlin 1)
- PTPRU (protein tyrosine phosphatase receptor type U)
- ZNF281 (zinc finger protein 281)
- RPL26 (ribosomal protein L26)
- AHCYL1 (adenosylhomocysteinase like 1)
- MRPL11 (mitochondrial ribosomal protein L11)
- KIAA0586 (KIAA0586)
- RDH11 (retinol dehydrogenase 11)
- CLN6 (CLN6 transmembrane ER protein)
- EARS2 (glutamyl-tRNA synthetase 2, mitochondrial)
- PEG10 (paternally expressed 10)
- KIF15 (kinesin family member 15)
- AK2 (adenylate kinase 2)
- NDUFC2 (NADH:ubiquinone oxidoreductase subunit C2)
- SEC11A (SEC11 homolog A, signal peptidase complex subunit)
- BRAT1 (BRCA1 associated ATM activator 1)
- AIMP2 (aminoacyl tRNA synthetase complex interacting multifunctional protein 2)
- CST3 (cystatin C)
- RPL27 (ribosomal protein L27)
- PPFIBP1 (PPFIB scaffold protein 1)
- CCDC90B (coiled-coil domain containing 90B)
- FLYWCH2 (FLYWCH family member 2)
- ARPC1B (actin related protein 2/3 complex subunit 1B)
- GAA (alpha glucosidase)
- PAX5 (paired box 5)
- GBP1 (guanylate binding protein 1)
- CA8 (carbonic anhydrase 8 (inactive))
- TTC5 (tetratricopeptide repeat domain 5)
- AP2A2 (adaptor related protein complex 2 subunit alpha 2)
- TYSND1 (trypsin like peroxisomal matrix peptidase 1)
- CACUL1 (CDK2 associated cullin domain 1)
- RPL27A (ribosomal protein L27a)
- IDH3B (isocitrate dehydrogenase (NAD(+)) 3 non-catalytic subunit beta)
- GOLGA1 (golgin A1)
- HLA-H (major histocompatibility complex, class I, H (pseudogene))
- S100A11 (S100 calcium binding protein A11)
- NPTN (neuroplastin)
- DCAF13 (DDB1 and CUL4 associated factor 13)
- TRIM4 (tripartite motif containing 4)
